# Dna polymerase eta (DNAPOLH)

Organism: Drosophila melanogaster
Source: FlyBase gene groups

Members (1):
- PolH (DNA polymerase eta)

Identifier: FBgg0001213
Parent terms: subgroup of Dna polymerases (DNAPOL)
